Organism: Rattus norvegicus
Source: Rat Genome Database disease ontology annotations
Evidence codes: ISO sequence orthology

Genes annotated directly (1):
- Cpt1c (carnitine palmitoyltransferase 1c): ISO from OMIM; ISO from ClinVar PMID:16199547

Disease: hereditary spastic paraplegia 73
A hereditary spastic paraplegia that has material basis in mutation in the CPT1C gene on chromosome 19q13.
Identifier: DOID:0110818
Synonyms: autosomal dominant spastic paraplegia 73; autosomal dominant spastic paraplegia type 73; SPG73
Parent terms: is a autosomal dominant disease; is a hereditary spastic paraplegia
